Odontogenic Tumors
Homo sapiens, miEAA, MNDR precursor

microRNAs (139):
- hsa-mir-7-3
- hsa-mir-450a-1
- hsa-mir-376a-2
- hsa-mir-26a-2
- hsa-mir-196a-1
- hsa-mir-19b-1
- hsa-mir-196a-2
- hsa-mir-1302-3
- hsa-mir-550b-1
- hsa-mir-519a-1
- hsa-mir-135a-1
- hsa-mir-548a-3
- hsa-mir-451a
- hsa-mir-7-2
- hsa-let-7f-1
- hsa-mir-516b-2
- hsa-mir-548a-2
- hsa-mir-194-2
- hsa-mir-105-1
- hsa-mir-24-2
- hsa-mir-124-1
- hsa-mir-125b-2
- hsa-mir-516b-1
- hsa-mir-376a-1
- hsa-mir-199a-1
- hsa-mir-320d-1
- hsa-mir-19b-2
- hsa-mir-128-2
- hsa-mir-7-1
- hsa-mir-329-2
- hsa-mir-516a-2
- hsa-mir-153-1
- hsa-mir-92a-1
- hsa-mir-941-3
- hsa-mir-181a-2
- hsa-mir-450a-2
- hsa-mir-124-2
- hsa-mir-30c-2
- hsa-mir-1285-1
- hsa-mir-371a
- hsa-mir-3130-2
- hsa-mir-941-1
- hsa-mir-486-1
- hsa-mir-181b-2
- hsa-mir-3179-2
- hsa-mir-320b-2
- hsa-mir-9-3
- hsa-mir-550a-1
- hsa-mir-24-1
- hsa-mir-29b-2
- hsa-mir-663a
- hsa-mir-128-1
- hsa-mir-509-2
- hsa-mir-103b-1
- hsa-mir-518a-1
- hsa-mir-92a-2
- hsa-mir-378d-2
- hsa-mir-135a-2
- hsa-mir-518a-2
- hsa-mir-9-2
- hsa-mir-1302-1
- hsa-mir-30c-1
- hsa-mir-514a-3
- hsa-mir-151a
- hsa-mir-320c-2
- hsa-mir-1302-6
- hsa-mir-1302-8
- hsa-mir-1302-7
- hsa-mir-218-1
- hsa-mir-103a-1
- hsa-mir-101-1
- hsa-mir-514a-2
- hsa-mir-103a-2
- hsa-mir-514a-1
- hsa-mir-203a
- hsa-mir-181a-1
- hsa-mir-320d-2
- hsa-mir-9-1
- hsa-mir-3179-3
- hsa-mir-1-2
- hsa-mir-101-2
- hsa-mir-1302-5
- hsa-mir-550b-2
- hsa-mir-1-1
- hsa-mir-125b-1
- hsa-mir-3179-1
- hsa-mir-1233-1
- hsa-mir-516a-1
- hsa-mir-548d-1
- hsa-mir-1285-2
- hsa-mir-550a-3
- hsa-mir-515-2
- hsa-mir-519a-2
- hsa-mir-664a
- hsa-mir-218-2
- hsa-mir-133a-1
- hsa-mir-153-2
- hsa-mir-1302-2
- hsa-mir-133a-2
- hsa-mir-29b-1
- hsa-mir-1972-1
- hsa-mir-512-2
- hsa-mir-513a-1
- hsa-mir-1302-4
- hsa-mir-103b-2
- hsa-mir-513a-2
- hsa-mir-329-1
- hsa-mir-526a-1
- hsa-mir-521-2
- hsa-mir-105-2
- hsa-mir-548d-2
- hsa-mir-509-1
- hsa-mir-3130-1
- hsa-mir-129-2
- hsa-mir-129-1
- hsa-mir-526a-2
- hsa-mir-548a-1
- hsa-mir-320b-1
- hsa-mir-1184-1
- hsa-let-7f-2
- hsa-mir-509-3
- hsa-mir-512-1
- hsa-mir-138-2
- hsa-mir-124-3
- hsa-mir-138-1
- hsa-mir-320c-1
- hsa-mir-550a-2
- hsa-mir-194-1
- hsa-let-7a-3
- hsa-let-7a-1
- hsa-mir-199a-2
- hsa-let-7a-2
- hsa-mir-521-1
- hsa-mir-1233-2
- hsa-mir-941-4
- hsa-mir-378d-1
- hsa-mir-515-1
- hsa-mir-181b-1
- hsa-mir-26a-1
